GO term: mitral valve morphogenesis
Species: Xenopus laevis
Database: Gene Ontology annotations
Description: The process in which the structure of the mitral valve is generated and organized.
Identifier: GO:0003183
Parent terms: is a atrioventricular valve morphogenesis; part of mitral valve development
Aspect: biological process
Evidence codes: IEA electronic annotation

Genes annotated directly (1):
- dchs1.S (dachsous cadherin-related 1 S homeolog): acts upstream of or within, IEA
